Organism: Homo sapiens
Source: miEAA, NPInter mature

microRNAs (13):
- hsa-miR-212-5p
- hsa-miR-219a-5p
- hsa-miR-3184-3p
- hsa-miR-328-3p
- hsa-miR-329-3p
- hsa-miR-331-3p
- hsa-miR-362-5p
- hsa-miR-423-5p
- hsa-miR-452-3p
- hsa-miR-4676-3p
- hsa-miR-494-3p
- hsa-miR-655-3p
- hsa-miR-892c-3p

microRNA set: NONHSAG037315
